iModulon: YgeV iModulon
Species: Escherichia coli K-12 MG1655
Database: iModulonDB, dataset precise815
Category: Unknown
Method: independent component analysis of an RNA expression compendium
Expression variance explained: 0.19%

Member genes:
- ybiY (b0824): putative pyruvate formate-lyase activating enzyme YbiY [Post-translational modification, protein turnover,and chaperones]
- rcsB (b2217): DNA-binding transcriptional activator RcsB [Transcription]
- xdhA (b2866): putative xanthine dehydrogenase molybdenum-binding subunit XdhA [Nucleotide transport and metabolism]
- xdhB (b2867): putative xanthine dehydrogenase FAD-binding subunit XdhB [Nucleotide transport and metabolism]
- xdhC (b2868): putative xanthine dehydrogenase iron-sulfur-binding subunit XdhC [Nucleotide transport and metabolism]
- ygeW (b2870): putative carbamoyltransferase YgeW [Nucleotide transport and metabolism]
- ygeX (b2871): 2,3-diaminopropionate ammonia-lyase [Amino acid transport and metabolism]
- ygeY (b2872): putative peptidase YgeY [Amino acid transport and metabolism]
- hyuA (b2873): phenylhydantoinase [Nucleotide transport and metabolism]
- ygfK (b2878): putative oxidoreductase, Fe-S subunit [Energy production and conversion]
- ssnA (b2879): putative aminohydrolase [Nucleotide transport and metabolism]
- ygfM (b2880): putative oxidoreductase [Energy production and conversion]
- xdhD (b2881): fused putative xanthine/hypoxanthine oxidase: molybdopterin-binding subunit and Fe-S binding subunit [Nucleotide transport and metabolism]
- ygfT (b2887): fused putative oxidoreductase, Fe-S subunit and nucleotide-binding subunit [Energy production and conversion]
- uacT (b2888): urate:H(+) symporter [Nucleotide transport and metabolism]
- cpxR (b3912): DNA-binding transcriptional dual regulator CpxR [Transcription]
